TPP1 (Homo sapiens): relations recorded in curated interaction databases

TPP1 interacts with A2M (IntAct) [PMID 17174955]; ABCE1 (BioGRID) [PMID 25659154]; ACTB (IntAct) [PMID 17174955]; AGPS (BioGRID) [PMID 31536960]; ALPP (IntAct) [PMID 17174955]; ANG (IntAct) [PMID 28777577]; APEX1 (BioGRID) [PMID 28986522]; APOD (IntAct) [PMID 17174955]; APOE (BioGRID) [PMID 31536960]; ARL8B (IntAct) [PMID 17174955]; ASAH1 (IntAct) [PMID 17174955]; ASB6 (IntAct) [PMID 32814053]; ASPH (BioGRID) [PMID 31536960]; ATP2A2 (BioGRID) [PMID 31536960]; ATP5F1A (IntAct) [PMID 17174955]; ATP5F1B (IntAct/BioGRID) [PMID 17174955, 31536960]; ATP5F1C (BioGRID) [PMID 31536960]; ATP6V0D1 (IntAct) [PMID 17174955]; ATP6V1A (IntAct/BioGRID) [PMID 17174955, 31536960]; ATP6V1B2 (IntAct/BioGRID) [PMID 17174955, 31536960]; AZU1 (IntAct) [PMID 17174955]; BAP1 (BioGRID) [PMID 35446349]; BCAR1 (IntAct) [PMID 28007913]; BCKDHB (BioGRID) [PMID 31536960]; BRCA1 (BioGRID) [PMID 34112789].
TPP1 interacts with BSG (BioGRID) [PMID 34709727]; CANX (BioGRID) [PMID 31536960, 35271311]; CAPN6 (IntAct) [PMID 17174955]; CCDC47 (BioGRID) [PMID 35271311]; CCDC88A (IntAct/BioGRID) [PMID 26496610]; CCNF (BioGRID) [PMID 36114006]; CDC25C (BioGRID) [PMID 27432908]; CEP55 (IntAct) [PMID 32814053]; CFTR (IntAct) [PMID 26618866]; CISH (IntAct) [PMID 32814053]; CKMT1A (IntAct) [PMID 17174955]; CKMT1B (IntAct) [PMID 17174955]; CLN5 (IntAct) [PMID 12134079]; CLN6 (BioGRID) [PMID 35921411]; CORO1B (BioGRID) [PMID 31536960]; CORO1C (BioGRID) [PMID 31536960]; CTC1 (IntAct/DIP/BioGRID) [PMID 22763445, 25172512]; CTSG (IntAct) [PMID 17174955]; CUL7 (BioGRID) [PMID 31343991]; CYB5A (BioGRID) [PMID 31536960]; CYC1 (BioGRID) [PMID 31536960]; CYP11A1 (IntAct) [PMID 17174955]; CYP19A1 (IntAct) [PMID 17174955]; DDOST (IntAct) [PMID 17174955]; DGKG (BioGRID) [PMID 33961781].
TPP1 interacts with DLST (IntAct) [PMID 17174955]; DNAJA1 (BioGRID) [PMID 22939629]; DSCR9 (IntAct) [PMID 35914814]; EGFR (BioGRID) [PMID 23956138]; EGLN3 (BioGRID) [PMID 26972000]; ELK1 (IntAct/BioGRID) [PMID 31980649]; EMC4 (BioGRID) [PMID 31536960]; ESR1 (IntAct/BioGRID) [PMID 31527615]; ESR2 (BioGRID) [PMID 29509190]; ETFDH (BioGRID) [PMID 31536960]; FBXL4 (IntAct) [PMID 32814053]; FBXO42 (IntAct) [PMID 32814053]; FBXO6 (BioGRID) [PMID 22268729]; GAPDH (IntAct) [PMID 17174955]; GATD3 (BioGRID) [PMID 31536960]; GBA1 (IntAct) [PMID 17174955]; GLB1 (IntAct) [PMID 17174955]; GSTP1 (BioGRID) [PMID 31536960]; GUSB (IntAct) [PMID 17174955]; HADH (BioGRID) [PMID 31536960]; HK1 (BioGRID) [PMID 31536960]; HNRNPH1 (BioGRID) [PMID 22939629]; HSCB (IntAct/BioGRID) [PMID 28380382]; HSD17B8 (BioGRID) [PMID 33961781]; HSPA5 (IntAct) [PMID 17174955].
TPP1 interacts with HSPD1 (IntAct) [PMID 17174955]; HTT (IntAct) [PMID 17500595]; IDH2 (BioGRID) [PMID 31536960]; LAMTOR2 (BioGRID) [PMID 31536960]; LCOR (IntAct) [PMID 35914814]; LONP1 (BioGRID) [PMID 31536960]; LRPPRC (BioGRID) [PMID 31536960]; LRRC59 (BioGRID) [PMID 31536960]; MAGEF1 (BioGRID) [PMID 29225034]; MAOA (IntAct) [PMID 17174955]; MCCC2 (BioGRID) [PMID 31536960]; MCM2 (BioGRID) [PMID 25963833]; MPO (IntAct) [PMID 17174955]; MPST (BioGRID) [PMID 31536960]; MYC (IntAct/BioGRID) [PMID 21150319, 29467282]; NDUFA9 (BioGRID) [PMID 31536960]; NDUFB11 (BioGRID) [PMID 31536960]; NDUFS1 (BioGRID) [PMID 31536960]; NDUFS3 (BioGRID) [PMID 31536960]; NDUFS7 (BioGRID) [PMID 31536960]; NDUFS8 (BioGRID) [PMID 31536960]; NDUFV1 (BioGRID) [PMID 31536960]; NHLRC2 (BioGRID) [PMID 31594818]; NLRP2 (IntAct/BioGRID) [PMID 26496610]; NMB (HPRD) [PMID 15158442].
TPP1 interacts with NME4 (IntAct/BioGRID) [PMID 28514442, 33961781]; NNT (BioGRID) [PMID 31536960]; OGT (BioGRID) [PMID 32994395]; OMA1 (IntAct/BioGRID) [PMID 28514442, 33961781]; OTUB1 (IntAct) [PMID 32814053]; P4HA1 (BioGRID) [PMID 31536960]; PKN3 (IntAct/BioGRID) [PMID 32707033]; PON2 (BioGRID) [PMID 31536960]; POP5 (BioGRID) [PMID 33961781]; POR (BioGRID) [PMID 31536960]; POT1 (IntAct/DIP/BioGRID) [PMID 22763445, 25172512]; PRKN (BioGRID) [PMID 35256949, 35509820]; PRNP (IntAct/BioGRID) [PMID 29791485]; PRTN3 (IntAct) [PMID 17174955]; RECQL4 (BioGRID) [PMID 29229926]; RNF183 (IntAct) [PMID 32814053]; RPTOR (IntAct/BioGRID) [PMID 28514442, 33961781]; SCARB2 (IntAct) [PMID 17174955]; SLC25A16 (IntAct/BioGRID) [PMID 28514442, 33961781]; SLC25A30 (BioGRID) [PMID 33961781]; SLC25A5 (IntAct) [PMID 17174955]; SLC25A6 (IntAct) [PMID 17174955]; SPR (BioGRID) [PMID 31536960]; SQSTM1 (BioGRID) [PMID 33545068]; STN1 (IntAct/DIP/BioGRID) [PMID 22763445, 25172512].
TPP1 interacts with STS (IntAct) [PMID 17174955]; TERT (IntAct/DIP/BioGRID/HPRD) [PMID 17237767, 25172512]; TEX101 (IntAct/BioGRID) [PMID 30097533]; TFRC (BioGRID) [PMID 31536960]; TINF2 (BioGRID) [PMID 25172512]; TMEM192 (BioGRID) [PMID 33545068]; TOMM20 (IntAct/BioGRID) [PMID 29568061, 33961781]; TRAF4 (IntAct) [PMID 32814053]; TRIM67 (BioGRID) [PMID 36215168]; TSPAN2 (BioGRID) [PMID 33961781]; UQCRC1 (BioGRID) [PMID 31536960]; UQCRC2 (BioGRID) [PMID 31536960]; USP5 (IntAct) [PMID 32814053]; USP7 (BioGRID) [PMID 25172512]; VCP (BioGRID) [PMID 31536960]; VDAC1 (IntAct) [PMID 17174955]; WDR5 (BioGRID) [PMID 33022573]; WWP2 (IntAct) [PMID 32814053]; XRN2 (BioGRID) [PMID 34112789]; ZBTB38 (IntAct) [PMID 32814053]; ZRANB1 (BioGRID) [PMID 35944360].